Organism: Mus musculus
Source: Enrichr library MGI Mammalian Phenotype Level 4 2024
Set type: genes associated with a phenotype
Resource: http://www.informatics.jax.org/

Genes (19):
Adam17, Adamts18, Bmper, Btbd7, Celsr1, Cilk1, Egfr, Emb, Fgf9, Hoxa5, Itga8, Nkx2-1, Nubp1, Shh, Stk11, Tcf21, Tmtc3, Tubb4b, Vangl2

Gene set: Abnormal Branching Involved In Lung Morphogenesis MP:0011024
